Organism: Mus musculus (genes given as human orthologs)
Source: Harmonizome dataset MPO Gene-Phenotype Associations
Set type: phenotype
Association: gene-phenotype associations from phenotyping studies of knockout mice
Measurement: association by various assays depending on phenotype

Genes (119):
PRKDC, NKX2-3, NLRP6, FOLR1, LIPA, PGLYRP1, TERT, SLC26A3, IL22, FOXP3, IL25, SLC19A1, SAV1, CGN, SLC9A8, NEUROD1, GUCA2A, NFIL3, SPDEF, PGLYRP4, ATG16L1, NRIP1, FUT7, IL17RE, GIMAP1-GIMAP5,
FGF9, PIK3CD, FOXL1, RAG2, FGF10, HPRT1, ENPP7, TLR4, PGLYRP2, PTGS2, E2F4, SEC23B, EPHB2, CFTR, IL13, HTR2A, PGLYRP3, IGF2BP1, LAMA5, TFF1, RC3H1, ABCC4, ELF3, STX2, CA9,
KLF4, YIPF6, NUAK2, CCNG1, BCL2, WAS, CTNNB1, TP53, TCF7L2, TP53INP1, GNAI2, CTSD, IL10RB, PYCARD, MUC2, PDX1, SGO1, NCF1, KLF5, IL10, B4GALT1, AGR2, NHERF1, PLG, GCNT3,
CYBA, MAP1LC3B, EPCAM, MMP7, B3GNT6, CYBB, IL4, CLDN15, GCNT4, MMP9, IL2, MCM2, GFUS, IL4R, FEN1, IL9, NR5A2, PTGS1, RUNX3, TLR2, MAP3K14, FADS2, PPARGC1A, LTBP4, CBFA2T2,
ANGPTL4, THRA, APC, INPP5D, KRAS, MUC5AC, ESR2, POLG, VDR, FPR2, LEP, HR, MYC, HDAC2, IL5, TFF2, PIP, GPX1, TMPO

Gene list: abnormal intestinal mucosa morphology
any structural anomaly of the mucous lining of the intestine; this consists of epithelium, lamina propria, and a layer of smooth muscle cells (Mammalian Phenotype Ontology, MP_0000511)
Link: http://www.informatics.jax.org/searches/Phat.cgi?id=MP:0000511
